# glomerulonephritis

Organism: Danio rerio
Source: Alliance of Genome Resources disease annotations
Evidence codes: IEA electronic annotation

A nephritis that causes inflammation of the glomeruli located in kidney.

Associated genes (81):
- ngfb (nerve growth factor b (beta polypeptide)): marker via orthology, IEA based on NGF (Hsa)
- tfa (transferrin-a): marker via orthology, IEA based on TF (Hsa)
- tnfrsf1b (tumor necrosis factor receptor superfamily, member 1B): marker via orthology, IEA based on TNFRSF1B (Hsa)
- spp1 (secreted phosphoprotein 1): implicated via orthology, IEA based on Spp1 (Rno)
- ly97.3 (lymphocyte antigen 97, tandem duplicate 3): implicated via orthology, IEA based on Cd59b (Rno)
- itga3a (integrin subunit alpha 3a): marker via orthology, IEA based on Itga3 (Rno)
- prf1.2 (perforin 1.2): implicated via orthology, IEA based on Prf1 (Rno)
- gdnfb (glial cell derived neurotrophic factor b): implicated via orthology, IEA based on GDNF (Hsa)
- prf1.5 (perforin 1.5): implicated via orthology, IEA based on Prf1 (Rno)
- ifng1r (interferon gamma related): marker via orthology, IEA based on IFNG (Hsa)
- gja5b (gap junction protein, alpha 5b): marker via orthology, IEA based on Gja5 (Rno)
- vegfaa (vascular endothelial growth factor Aa): implicated via orthology, IEA based on VEGFA (Hsa)
- itgb3a (integrin subunit beta 3a): marker via orthology, IEA based on ITGB3 (Hsa), Itgb3 (Rno)
- c6.1 (complement component 6, duplicate 1): implicated via orthology, IEA based on C6 (Rno)
- ngfa (nerve growth factor a (beta polypeptide)): marker via orthology, IEA based on NGF (Hsa)
- itgb3b (integrin subunit beta 3b): marker via orthology, IEA based on ITGB3 (Hsa), Itgb3 (Rno)
- anxa5a (annexin A5a): marker via orthology, IEA based on Anxa5 (Rno)
- il1fma (interleukin-1 family member A): implicated via orthology, IEA based on IL1RN (Hsa)
- fn1b (fibronectin 1b): marker via orthology, IEA based on FN1 (Hsa)
- cd59a (CD59 molecule (CD59 blood group) a): implicated via orthology, IEA based on Cd59b (Rno)
- csf1b (colony stimulating factor 1b (macrophage)): marker via orthology, IEA based on CSF1 (Hsa)
- mthfr (methylenetetrahydrofolate reductase (NAD(P)H)): implicated via orthology, IEA based on MTHFR (Hsa)
- tnfrsf1a (tumor necrosis factor receptor superfamily, member 1a): marker via orthology, IEA based on TNFRSF1A (Hsa)
- admb (adrenomedullin b): marker via orthology, IEA based on Adm (Rno)
- c1qa (complement C1q A chain): implicated via orthology, IEA based on C1QA (Hsa)
- bdkrb1 (bradykinin receptor B1): marker via orthology, IEA based on BDKRB1 (Hsa)
- anxa5b (annexin A5b): marker via orthology, IEA based on Anxa5 (Rno)
- vcam1a (vascular cell adhesion molecule 1a): marker via orthology, IEA based on VCAM1 (Hsa)
- gja5a (gap junction protein, alpha 5a): marker via orthology, IEA based on Gja5 (Rno)
- itga3b (integrin subunit alpha 3b): marker via orthology, IEA based on Itga3 (Rno)
- fosaa (Fos proto-oncogene, AP-1 transcription factor subunit a): marker via orthology, IEA based on Fos (Rno)
- fbn1 (fibrillin 1): marker via orthology, IEA based on Fbn1 (Rno)
- pdgfd (platelet derived growth factor d): implicated via orthology, IEA based on Pdgfd (Rno)
- csf1a (colony stimulating factor 1a (macrophage)): marker via orthology, IEA based on CSF1 (Hsa)
- pdgfbb (platelet derived growth factor subunit Bb): implicated via orthology, IEA based on Pdgfb (Rno)
- cndp1 (carnosine dipeptidase 1): implicated via orthology, IEA based on CNDP1 (Hsa)
- gdnfa (glial cell derived neurotrophic factor a): implicated via orthology, IEA based on GDNF (Hsa)
- agtr2 (angiotensin II receptor, type 2): implicated via orthology, IEA based on Agtr2 (Rno)
- mpx (myeloid-specific peroxidase): marker via orthology, IEA based on MPO (Hsa)
- ep300b (EP300 lysine acetyltransferase b): marker via orthology, IEA based on EP300 (Hsa)
- c3a.1 (complement C3a, tandem duplicate 1): implicated via orthology, IEA based on C3 (Rno)
- prf1.1 (perforin 1.1): implicated via orthology, IEA based on Prf1 (Rno)
- itgb1b (integrin subunit beta 1b): marker via orthology, IEA based on Itgb1 (Rno)
- serpine1 (serpin peptidase inhibitor, clade E (nexin, plasminogen activator inhibitor type 1), member 1): implicated via orthology, IEA based on SERPINE1 (Hsa)
- itgb1b.1 (integrin, beta 1b.1): marker via orthology, IEA based on Itgb1 (Rno)
- ms4a17a.11 (membrane-spanning 4-domains, subfamily A, member 17A.11): marker via orthology, IEA based on Ms4a1 (Rno)
- ccl35.2 (chemokine (C-C motif) ligand 35, duplicate 2): implicated via orthology, IEA based on Ccl7 (Rno)
- epx (eosinophil peroxidase): marker via orthology, IEA based on MPO (Hsa)
- ltbp1 (latent transforming growth factor beta binding protein 1): marker via orthology, IEA based on Ltbp1 (Rno)
- prf1.3 (perforin 1.3): implicated via orthology, IEA based on Prf1 (Rno)
- prf1.6 (perforin 1.6): implicated via orthology, IEA based on Prf1 (Rno)
- cfi (complement factor I): implicated via orthology, IEA based on Cfi (Mmu)
- itgb1a (integrin subunit beta 1a): marker via orthology, IEA based on Itgb1 (Rno)
- gas6 (growth arrest specific 6): implicated via orthology, IEA based on Gas6 (Rno)
- ifng1 (interferon gamma 1): marker via orthology, IEA based on IFNG (Hsa)
- ccl38.1 (chemokine (C-C motif) ligand 38, duplicate 1): implicated via orthology, IEA based on Ccl7 (Rno)
- f2 (coagulation factor II, thrombin): implicated via orthology, IEA based on F2 (Hsa)
- ptk2bb (protein tyrosine kinase 2 beta, b): marker via orthology, IEA based on PTK2B (Hsa)
- ly97.2 (lymphocyte antigen 97, tandem duplicate 2): implicated via orthology, IEA based on Cd59b (Rno)
- col4a3 (collagen, type IV, alpha 3): implicated via orthology, IEA based on Col4a3 (Rno)
- mmp30 (matrix metallopeptidase 30): marker via orthology, IEA based on MMP3 (Hsa), Mmp3 (Rno)
- prf1.7 (perforin 1.7): implicated via orthology, IEA based on Prf1 (Rno)
- ccl38.6 (chemokine (C-C motif) ligand 38, duplicate 6): implicated via orthology, IEA based on Ccl7 (Rno)
- alox12 (arachidonate 12-lipoxygenase): marker via orthology, IEA based on Alox15 (Rno)
- prf1.9 (perforin 1.9): implicated via orthology, IEA based on Prf1 (Rno)
- ep300a (EP300 lysine acetyltransferase a): marker via orthology, IEA based on EP300 (Hsa)
- agt (angiotensinogen): marker via orthology, IEA based on Agt (Rno)
- itgb1b.2 (integrin, beta 1b.2): marker via orthology, IEA based on Itgb1 (Rno)
- pdgfba (platelet derived growth factor subunit Ba): implicated via orthology, IEA based on Pdgfb (Rno)
- nppa (natriuretic peptide A): marker via orthology, IEA based on NPPA (Hsa)
- pla2g7 (phospholipase A2, group VII (platelet-activating factor acetylhydrolase, plasma)): marker via orthology, IEA based on PLA2G7 (Hsa)
- smad1 (SMAD family member 1): marker via orthology, IEA based on Smad1 (Rno)
- fosab (Fos proto-oncogene, AP-1 transcription factor subunit b): marker via orthology, IEA based on Fos (Rno)
- ptk2ba (protein tyrosine kinase 2 beta, a): marker via orthology, IEA based on PTK2B (Hsa)
- c3a.4 (complement C3a, tandem duplicate 4): implicated via orthology, IEA based on C3 (Rno)
- fn1a (fibronectin 1a): marker via orthology, IEA based on FN1 (Hsa)
- ptafr (platelet-activating factor receptor): implicated via orthology, IEA based on Ptafr (Rno)
- tpo (thyroid peroxidase): implicated via orthology, IEA based on TPO (Hsa)
- c3a.2 (complement C3a, tandem duplicate 2): implicated via orthology, IEA based on C3 (Rno)
- vegfab (vascular endothelial growth factor Ab): implicated via orthology, IEA based on VEGFA (Hsa)
- vcam1b (vascular cell adhesion molecule 1b): marker via orthology, IEA based on VCAM1 (Hsa)

Further genes annotated to more specific terms (208):
abca1a, ace, acsm3, actn1, actn2b, actn3a, actn3b, actn4, actr3, add1, add2, agtr1a, agtr1b, angpt2a, anln, anln2, apcs, apoea, apoeb, apol1, apold1a, apold1b, b4galt1, b4galt1l, baxa,
bcl2a, bfb, c3a.3, c3a.6, c3b.1, c3b.2, ccl20a.3, ccl20a.4, ccl20b, ccl20l, ccl35.1, ccn2a, ccr11.1, ccr2, ccr6a, ccr6b, cd28, cd2ap, cd40, cd40lg, cdk2, cdkn1a, cdkn1bb, cfb, cfbl,
cfh, cfhl1, cfhl2, cfhl5, chga, clu, cmasa, cmasb, col1a1a, col1a1b, crb2a, crb2b, crp3, crp4, crp5, crp6, crp7, csf1ra, csf1rb, cxcl12a, cxcl12b, cxcl32b.1, cxcr2, dgke, dusp1,
edn1, egf, f5, fabp1a, fabp1b.1, fabp1b.2, fas, fgfr1a, fgfr1b, gadd45ga, gadd45gb.1, havcr1, hbegfa, hbegfb, hbl1, hbl2, hbl4, hspb1, igf1ra, igf1rb, il10, il17a/f1, il17a/f2, il17a/f3, il1b,
inf2, itga4, itga8, itgam.2, lgals2a, lipca, lpla, lrp2a, lrpap1, ly6m5, magi2b, mapk14a, mapk14b, mapk8a, mapk8b, mbl2, mhc2d8.45b1, mhc2daa, mhc2dab, mhc2dbb, mhc2dcb, mhc2dga, mhc2dgb, mif, mmp14a,
mmp14b, mmp2, mmp9, mtor, mtr, myo1ea, myo1eb, myo9aa, myo9ab, myoc, nos2a, nos2b, nphs1, nphs2, npnta, nr3c1, nr4a1, otub1a, otub1b, pax2a, pax2b, pde5aa, pde5ab, pfn2b, pias1b,
plce1, plekha7a, plekha7b, pparg, ppp3ca, ppp3cb, ptger2a, ptgs1, ptprub, rap1gapa, rap1gapb, rapgef1a, rapgef1b, rgs2, rhoaa, rhoab, rhoac, rhoca, rhocb, rnls, sele, selp, shc1, shha, shhb,
si:busm1-194e12.8, slit2, snrpe, sox18, sparc, spry2, srgap1a, srgap1b, stat4, stat6, syk, tgfbr2a, tgfbr2b, tlr1, tlr9, tmem63c, tnfa, tnfaip2a, tnfaip2b, tnfb, tnfrsf11b, tnfsf13b, tnfsf14a, trim8a, trim8b,
trpc6a, trpc6b, vldlr, vwf, wasa, wasb, zgc:123107, zgc:153993

Identifier: DOID:2921
Synonyms: Bright disease
Parent terms: is a nephritis; is a Glomerular Diseases
Child terms with annotated genes: glomerulosclerosis (72); lupus nephritis (59); lipoid nephrosis (7); membranous glomerulonephritis (33); acute proliferative glomerulonephritis (14); IgA glomerulonephritis (74); rapidly progressive glomerulonephritis (14); anti-basement membrane glomerulonephritis (50); mesangial proliferative glomerulonephritis (53)
